Organism: Homo sapiens
Source: GTRD 20.06 (part 6 of 6)
Method: at least one ChIP-seq meta-cluster of the factor in the promoter, -1000 to +100 bp from the transcription start site

Bound genes, continued:
TM9SF4, CFAP298-TCP10L, LOC100422399, DOK5, TNFSF13, ZSWIM9, ANKRD7, RHPN1-AS1, ENSG00000182347, DNAH12, CHST12, PELI3, GOT2, MBD2, CLOCK, ACVR1, ERBB2, LOC124900275, TTLL10-AS1, ENSG00000227589, NBPF9, DLX2, 5S_rRNA, ENSG00000216687, CNOT12,
PIGU, AC092162.2, COMMD2, UIMC1, POLG2, CAPN15, FAM86B3P, CSGALNACT2, FNBP4, MIR4795, EIF4A2, IL5, NUP37, NUDT5, DDX10, ENSG00000224505, AP001972.4, SFRP4, JAGN1, MATN3, SEPTIN11, DNAJC14, MSI2-AS1, FBXL20, CDC25B,
ACACA, SCARF2, GLT8D1, IL5RA, Z99774.1, ELFN1-AS1, EDEM3, RTN4RL2, ZNF440, PCAT7, TAF12, LOC105369167, RAB6A, KLF14, ENSG00000266824, RAD23A, ZNF227, PARD6B, GTF2A1, PPP1R3E, BMP1, EME2, C3orf80, ENSG00000260170, PRKAG1,
SYNE1, PCF11, ENSG00000279296, PAQR9-AS1, LINC00917, ANKRD44-AS1, C10orf53, SHISA5, HAGLR, ELK3, BCAS4, CSGALNACT2-DT, DSTN, YLPM1, MANF, SCAMP3, RPLP0P2, MYH10, LOC105371899, RAD17, NRN1, SSTR5-AS1, ENSG00000232298, ACTB, IL22RA1,
CFAP410, IKBKB, SNX30-DT, A2M-AS1, AL021707.3, SNAP47, AL022328.3, FAM81A, EXOSC6, FBXL8, ABCA2, CDCA5, ENSG00000248503, CNOT7, NPFFR1, BZW1-AS1, SMIM26, C11orf86, AC018680.1, DNMT3B, ANKRD11, TRMT9B, ENSG00000258290, ATRN, TJP1,
MATCAP1, SNORD2, TUBG2, ERLIN1, LINC00173, ARRDC3, FNDC4, PRELID1, ALDOC, CALHM2, ANK1, MIR6765, C1QTNF9B, ENSG00000280132, RDH10-AS1, GPR3, SQLE, ZNF668, MAGOH, LHPP, CD320, CSNK1G1, ELFN2, AL354813.1, ZNF780B,
EMD, NUPR1, ENSG00000261420, E2F2, STX18-AS1, PROX1-AS1, ENSG00000277968, RAD21L1, TAF13, LOC124900339, TSLIG2, UPK2, BYSL, GGA3, PNPLA8, CT70, ANKRD16, CRPPA, RCAN2-DT, FBXO2, SNRNP35, MCL1, CDHR5, GGN, TMEM184A,
C1GALT1, RBBP9, TP53INP1, ENSG00000272822, RNU6-925P, PCDHGC3, TMEM171, PSMD14, SLC39A4, SIL1, CCDC144CP, ENSG00000237854, TBC1D14, ENSG00000166848, MAPRE3-AS1, AL139130.1, VDAC1, ENSG00000274086, ECHDC1, VSIG10, AC006148.1, PLIN2, ENSG00000221990, ENPP7P14, TRIM29,
GMIP, SMIM14, SCMH1, PLIN3, C1QTNF1, CALB2, RPL26L1-AS1, POLR1A, NIPAL1, ENSG00000238287, ENSG00000272916, MED20, SCCPDH, CATSPERE, TTF2, TM9SF1, HRAS, TMEM63A, C10orf55, HMX3, CENPS, PHB2, THOP1, RAB2A, APOA2,
PIAS3, CCDC66, ENSG00000237130, FOXK1, POMC, ORC4, CD24, MED10, RANGRF, NUP133, DACT3-AS1, CHKB-CPT1B, AL359317.1, SAXO6, TBC1D12, WDR5B, FBXW4, PRR15, UCN2, FUNDC2, SNRPF-DT, EIF2B3, CDC27, ENSG00000228525, EIF2B1,
ENSG00000277460, AQP6, CDC14A, RDH10, MINCR, PDP1, LINC01271, CRLF3, ENSG00000228366, IRX4, MAP2K5-DT, SELENOH, CDK18, COL5A1, RYR2, PHKA1, MMP9, ADCY2, AKIRIN2, TSC22D3, YIPF6, GPR108, AL355310.3, SH3RF3, RABEP2,
CISD3, NCAPH2, ENSG00000244036, AC127002.2, NECTIN4, MIR1470, LGALS1, CD101-AS1, PANK4, RBM8A, ENSG00000213999, TPD52L2, NOL10, GRID2IP, TUSC2, DNAAF3, ENSG00000259353, CMTR2, TIMM22, SEC61B, DESI1, MOB3A, UBE2C, HNRNPM, ENSG00000233108,
INO80E, AC104564.3, PARP3, AC083843.2, MED15, CAV1, TBC1D10C, RTF1, GALM, RPGRIP1, GPS1, SACK1G, ARHGAP31-AS1, CRYZL2P-SEC16B, LOC100419318, EIF2B2, GTF3A, PDSS2, NPNT, GOLGA8B, ZNF566, KDM7A-DT, MRGPRG-AS1, ADK, CRIM1,
TLE1-DT, DMWD, ENSG00000260874, CCDC77, ABL1, CFAP69, NR1H3, SCG3, ENSG00000229694, SUZ12, NR2F1-AS1, AC068473.5, CCDC127, PTPDC1, FGFR2, SUGP1, AK7, ZNF557, ZNF48, AP1B1, ENSG00000196605, BORCS7, CNTD1, SNORD50B, SUSD5,
SMAD1, SLC52A3, AKAP12, TMEM86A, HSP90B1, AL590235.1, GCDH, BCAP29, HS1BP3, C15orf61, PFKL, AC012508.2, CTRB2, SNTB2, NDRG2, POLR3G, NCAPD2, IL6R, MINDY2-DT, KPNA6, CAMSAP2, ENSG00000241043, BTG2-DT, CHRNA2, RAB37,
LMBRD2, PRPSAP1, ENSG00000234695, HOXB3, R3HDM2, TVP23B, ENSG00000259171, XRCC1, CATIP-AS1, MIR132, POLB, AC008115.1, TNRC6C-AS1, LSG1, RPS2P29, AP000439.3, LDAF1, BPHL, HMGN2P22, SNX5, CAMKK2, AC108488.1, NUP50-DT, OAS3, SERINC5,
ABCC6P1, FBXO5, THBS3, CACNB2, TRCR1, ENSG00000227959, ZNF575, TELO2, TRAPPC6A, KASH5, YWHAE, USP27X-DT, DENR, NDUFV2, ABCB9, FBRSL1, OVOL1, GLI1, RAVER1, DHX30, STX18, PARP11, CYB5A, ZNF461, SCARNA2,
PYCR3, MCM7, DSG2, ENSG00000245281, TMEM179B, CEP72, TRIM59-IFT80, TTC36-AS1, PNKD, RBFA, RNA5SP425, MOB4, ELMOD2, TMPRSS9, SSH3, VGLL2, CAAP1, DOP1A, CENPO, LINC01978, NLRP14, IFNGR1, CTXN1, HLX, NRXN3,
AP001007.2, AL132765.2, ADAM32, OGDH, ZMYND19, NDUFV3, ELF2, SCHIP1, CEP131, PLXNB3, ARID1B, ABL2, ENSG00000186854, Z82244.2, MBP, HLCS, ENSG00000236325, MIR4522, AL021707.6, PAQR8, ENSG00000256028, AMER3, TRAM2, RGCC, SMCHD1,
INSR, SPATS2, ENSG00000280987, TMED4, OSR2, C22orf31, PPRC1, SNTB1, GTF2IRD1P1, ADM, PTPRN2, GTF2H4, CSNK2A2, HEXD, FAM227A, HPF1, OTUD7B, MEF2A, PPP1R15A, TIMP2, AC020922.4, MAFG-AS1, BPNT1, GLDC, KCTD10,
TMEM131, MOB3C, MZT2A, AC010729.2, GPATCH2, R3HDM2-DT, PTPRF, AC068987.2, HHAT, CEP120, DSE, ENSG00000279792, CHAC2, DNAAF5, DDERMMAL, KCNH2, FAM110A, CEP126, ENSG00000273796, SPG21, MED25, AC100793.2, ENSG00000279283, CYP26B1, CHTF8,
COA4, TSPYL2, TLE1, WNT1, AC078852.1, ZBTB2, DPH2, ZNF473, ATP11A, DLG4, ENSG00000226803, ENSG00000133961, AL445490.1, EFCAB12, NDUFS1, SUPT16H, ANKHD1-EIF4EBP3, ENSG00000259843, HECTD1, JPT1, AP001619.1, JMJD1C, PTPRS, SMIM14-DT, HAPLN3,
GGPS1, RPAP3, ENSG00000238123, INS-IGF2, CIAO3, AC073476.3, SLC12A9, RAB1A, NEU1, AL031432.3, ENOSF1, AC092675.1, CCNF, ZNF10, CEP95, ENSG00000261431, DNAI1, CTSH, TSPOAP1-AS1, TRIM9, NUDCD3, APOB, ITGB1, RBPJ, MIR3188,
MAPDA, CRYBG1, LINC01305, NELFCD, RWDD1, AC025262.1, PHF21B, IGHE, PSMB7, TLN2, C3orf18, MANEA-DT, TSEN2, GSTK1, SSBP3P5, MT1A, ENSG00000197943, ZNF211, ZMIZ1, TWF2, AL392172.1, LINC00910, LINC01823, ENSG00000244490, RHBDD2,
CYTH3, SDC2, ZMIZ2, TSLIG1, PCYT2, ENSG00000218027, MIR7845, LOC105369329, TPM4, ZC3HC1, ENSG00000262304, ENSG00000224786, FGF20, NDUFA5, RPL35, LINC00200, GJB4, KIAA0586, ASAP2, NHERF1, MOB1A, MUC17, LOC100505942, C17orf100, COA3,
ENSG00000283563, TTC36, AC020910.5, KCNN1, GTF2H5, GINS2, ENSG00000273485, GAD1, SLC22A20P, OR4K15, LINC01347, EPB41L2, ENSG00000231711, AC091167.5, ENSG00000279257, LINC01639, PTPRD, MEAF6, DUS1L, CDC6, CDKL1, SHPK, DHX29, NKX6-1, ENSG00000229814,
ENSG00000231071, HIF1AN, MRPL10, ENSG00000236555, CSMD2, TOX3, CCDC83, SH2D3C, WDR36, C3orf70, CRK, AL132711.1, ADCY10P1, NOTCH3, SPATA2L, PMM1, RPS16, ANKRD39, KIAA1958, KLK8, SLC30A3, SLX9, DNAH1, HDAC7, EMP2,
SLC13A3, GRAMD1A, VMA21, PANK1-AS1, AP001437.1, MATN1-AS1, FGD5P1, GGT6, NOLC1, HSBP1L1, ADGRF3, LINC01336, RCN2, ENSG00000227491, ADARB2, HS3ST3A1, TMEM198B, N4BP1, ENSG00000252211, ZNF445, HNRNPA2B1, ZNF574, UBQLN1, AC020934.2, WWP1-AS1,
AP000894.4, PEX5, MRPS24, RMRP, TIGD4, ZCWPW2, LOC101929408, MOB3B, RFK, F10, LOC389199, WNT7A, MYB, GATD1-DT, ENSG00000281769, ZNF484, ATP6V1E1, PRR25, ZNF252P, HOXA10, ENSG00000277142, CTIF, IPPK, ENSG00000231113, NSMCE1-DT,
B4GALT7, C1QBP, CARD14, ZSCAN32, PSEN1, GNA11, ENSG00000231188, NKX1-2, C21orf58, AC024361.3, THUMPD3-AS1, OFD1, RNA5SP175, FEN1, BRI3, LINC02614, MAFA, MIR4479, ACBD7, RNF141, SLC25A4, TBCC, DSN1, AC136618.1, RYK,
ENSG00000231466, MIR6784, FGF8, YIF1B, NAMPT-AS1, ENSG00000226644, UBE2L3, PRPF31, MAPK8, CFAP100-DT, LOC124900380, DUSP9, CD19, AC120498.10, GDNF, TNFSF12, GAR1, ENSG00000271741, RNU2-2, CDC14B, SRSF6, PTGR3, TPSP2, SPATA22, UMPS,
PPP4R3A, RASA1, SLC67A1-AS, ENSG00000249189, ZCCHC8, CTSW, C15orf40, ENSG00000250159, UQCRFS1-DT, DOLK, NMRAL1, CNTNAP2, ENSG00000266202, EXD1, SOWAHD, SPEF1, SMCO4, TMC7, PKM, SLC38A7, ENSG00000225513, RNF213-AS1, NOP58, ATG5, CCDC150,
C16orf46, SLC25A11, SDK1-AS1, NT5DC4, SPOCK3, GRK6, BAZ1A-AS1, HLA-L, ENSG00000251333, CHCHD1, ENSG00000262670, ENSG00000214369, ABHD6, AC098614.1, AC105219.2, LOC107984851, LINC02980, RAD51AP2, DNAJA2-DT, CHIT1, LNPK, C6orf136, DHX57, IRF2-DT, SNX12,
SLC47A1, FBXO41, TPO, RNVU1-2A, TENM3, DYRK3-AS1, ENSG00000274721, AC104564.4, CRELD1, ARHGDIG, XKR9, SOCS5, MYSM1, ENSG00000264575, PIK3CD, ENSG00000198454, SPECC1-DT, ECI2-DT, NTMT1, HIC1, NES, AC120498.9, GATA3-AS1, SMURF1, ATPSCKMT,
SLC6A8, AC016027.1, DUSP7, PPP3CA, DCBLD1, TTC19, COX19, AC069542.2, EID1, MT4, SDC3, EDF1, MYO1B-AS1, GNAQ, FOXN3-AS1, MIRLET7I, BCL7A, TEN1-CDK3, C5orf63, LINC01990, DUOXA2, NFE2L1, AC074194.1, MIR4645, ADO,
TDRD10, CRIPTO, ANKRD23, RTN4, FUNDC1, FOLR1, TRRAP, ENSG00000249947, IGF2BP1, MAOA, DHRS1, ISLR2, P2RX5-TAX1BP3, RIPK4, NDUFB8, SH3GL1, ALKBH5, ZNF140, AC087393.2, RARA, FOXI3, METAP1D, GSR, ENSG00000220666, MIR6753,
AC010487.3, PTS, TENM2, PAXIP1, ENSG00000279877, BPIFB4, SETDB1, ABCA8, PFKFB4, AC116021.1, MAX, GTPBP2, CXXC4, ZNF667-AS1, GMFB, HOXA4, ENSG00000235290, AP5S1, CYB5B, RGP1, LINC00881, TNNC1, SNAP25, LINC02166, CCNL1,
SNED1, LRRCC1, TP53INP2, EIF2AK3-DT, PRSS51, CTTNBP2NL, CMBL, COMMD9, EYA3, WSCD1, ZNF280D, ITPKA, FBXO11, ENSG00000258957, INTS11, MIR4425, GAMT, PRDM16, BOLA3-DT, MSH3, ENSG00000253567, IL15RA, DUOX2, MDP1, POLDIP3,
USP1, FAT1, WNT7B, ENSG00000283590, FAM187A, RN7SK, AC008686.1, RPL4, SLC5A11, DLX4, MORC2, ENSG00000280440, NAGPA-AS1, MIR6853, LMNB1-DT, MRPS30, AL031665.2, AL445183.1, CREB3L2, MYLK3, KDM4B, CNN3, GTF3C6, AP003900.1, HCN1,
UPB1, SRGAP2, TCTN1, NRBP1, PRDM6-AS1, ABCG8, AL354707.1, MAT2A, ZRANB3, AL355001.2, PEX11A, AC092295.1, AFF1, TDRD6-AS1, CCNYL1, COQ7-DT, UQCC1, NUBP2, RSAD1, DNAH2, HSPD1, TRAM1L1, VPS13A, RAD51B, AL118522.1,
MYLK, DPRXP3, ENAH, AC011445.2, ISG20L2, ENSG00000279569, NPM2, PHF7, SLC75A1, OSM, TNFRSF11B, RRP7BP, EPC1, NAMPT, NDUFA7, TLCD3A, PDAP1, MIA3, NDUFAF6, PI4KA, PSMB4, PPIL4, GRIN2B, STX8, MYL12B,
ERC1, PPM1G, TMEM255B, CRYL1, METTL22, LOC124902280, ENSG00000272645, AC087741.2, ANO3, KLHL8, ORAI2, HSF2BP, RAB3IL1, CFAP20DC, RPN1, AMN, FUT6, RNA5SP532, ADSL, ZNF25-DT, CACYBP, CENPT, DDX11L5, ARHGAP1, ZCCHC18,
ZBTB7A, ANXA2, RMI1, TPRKB, SCN4B, AP1G1, AL133499.1, LTAP1, INHA, TMEM165, RUVBL1-AS1, LINC01134, IER5, PRPF4, MRPL54, TMEM243, R3HCC1, STMN1, MME, TLE5, ENSG00000267422, NLRX1, TTC7B, LOC100128093, PYROXD1,
PSIP1, GARRE1, ANAPC11, ZYX, NCBP1, ARHGAP24, RUSF1, AC073050.1, NGFR, KLHDC1, SH3TC2-DT, MVD, OXSR1, ENSG00000227790, AC093459.1, METRN, ZBTB17, YAP1-DT, MYL11, IL6ST-DT, COLEC11, COPA, ANKRD31, PLK2, CHLSN,
AC093227.1, ELOVL2, GINS3, CHD9, CD8A, AC018653.1, UBAP1, FIBP, MFGE8, ARAF, HIPK1, COX8CP1, CDKL3, TPMT, MNMIP1, AC092941.1, CHGB, CDC42EP1, TMEM144, ERCC1, AASDHPPT, CYP17A1-AS1, CDCA3, ENSG00000272933, DNAI4,
PAFAH2, GPRC5C, ENSG00000119812, ZNF768, RPL10P15, ADAT3, RAB30-DT, CACNG2, DPP3, TRIM13, ZNF407, EMBP1, CELSR2, ENSG00000253258, LINC02981, SCUBE3, MPST, MYORG, AC110769.1, CTBP2, KMT2C, ISY1, AC004825.2, RAMP2-AS1, ENSG00000240006,
NFAM1, PMS2CL, EGFLAM, STIP1, MIR1207, ULBP1, RGS9BP, NDUFS3, FBXL9P, GAPVD1, PAPOLA, TMEM147, SLC37A3, STUB1, SSBP2, CCT6A, MAN1B1, SPTY2D1, PYY, YWHAB, CBX8, EDN1, MT-TA, NCOA1, HMMR,
LCN12, TMEM164, ENSG00000223349, PDZK1IP1, PLAC9P1, NAA20, GAL3ST1, FRA10AC1, CRIP1, CDC42EP3, ZNF410, MRPS23, NKAIN2, MIR4638, MDM2, SAR1B, ALG5, CYP26C1, RPRD1A, ARHGEF15, JAG2, FADS3, BCKDHA, CFAP54, CARD10,
KPNB1-DT, DIS3L, DPF2, ATG101, TGFBR1, AC011510.1, HIBCH, AC104184.1, ENSG00000280494, EMSY-DT, SLC6A9, GALNT7-DT, MEMO1, RP9P, ZDHHC22, LOC101928532, LINC01089, ENSG00000272523, CRYM, PTDSS1, RNF139, FAM114A1, GPR85, SLC27A2, GCLM,
Z69720.1, PTPRT-DT, CES2, ENSG00000241990, ENSG00000253549, MIR3928, ZNF844, AC068724.1, MMP17, TPRA1, PLAAT3, ENSG00000196951, SLCO2A1, UBE3A, ANKRD50, ENSG00000280426, FER, MAP1LC3B, AL583722.2, NMD3, AL512380.2, AC008735.1, KYAT1, AL645939.4, FZD8,
MIR6816, AC004975.2, PTH2R, VPS4A, KCNAB2, TPCN2, MIR196A1, CCDC107, CADM4, ANKS3, ENSG00000255236, ZNF334, ENSG00000223398, ENSG00000253552, SERPINA5, RPRM, AK8, LNCATV, ENSG00000267624, RNF32-DT, SUPT6H, HAT1, SHOX2, SLC4A2, ADI1,
KMT5AP3, CLTA, AC128687.2, DRC3, EPO, ENSG00000226767, GNAS-AS1, RNF181, PFKFB3-AS1, PRR12, FKBP9, ENSG00000214559, ENSG00000270598, SYMPK, RCN3, TMX3, ENSG00000246627, C9orf43, F12, DLL1, PPIC, GAB4, VCPKMT, MROH2A, THAP11,
TOMM20L, SLC45A4, DNPEP-AS1, GOLGA7, ILF3, AC132938.1, GTSE1-DT, TREX2, LOC780529, ARHGAP21, STK32C, DLG1, AEBP1, ENSG00000255254, FANCA, MIR6893, MTA1-DT, LTBP4, ZNF30, DPH3, ENSG00000228265, ENSG00000260148, LMF2, GGNBP2, ARID3A,
TSPOAP1, SPRYD3, MT-ND2, RAE1, HAUS4, PDCD6IPP2, ENSG00000269533, LOC124904882, ARHGAP4, ZNF181, FAM133FP, STXBP1, COL27A1, SRM, HDAC5, ENSG00000229931, KCTD9, ARMC10, ENSG00000260944, ARAP3, SELENOO, SNRPB2, SEPTIN1, LSM3, BNIP1,
GRB10, BCOR, MAMSTR, SDK1, NIBAN2, FAM193A, ENSG00000279422, MAIP1, PRPF18, MIDEAS, ENSG00000228322, LINC00574, AHR, GABRA5, ENSG00000186369, MGAT4A, SNORA13, MAPKAPK3, RUVBL2, ENSG00000279813, NT5C1B, UBE2L6, SRRM1, CHODL, RNF19A,
JMJD6, ZNF600, NEDD4L, MUTYH, DMRT2, ENSG00000275944, NCKIPSD, SLC19A1, PINK1, ENSG00000272081, CRY2, NREP, MINK1, BUD23, NEMF, ANTXRL, AC026470.3, ENSG00000257097, MRFAP1L1, ANKMY2, SFXN3, ENSG00000228288, EPHA7, MIR1238, AC010504.1,
HARS2, NHLRC3, ENSG00000279235, ENSG00000255050, SFTPC, LOC124903852, G6PD, AC102953.2, ZFP82, AC127496.6, AP001476.2, SNHG31, TLDC2, ZKSCAN3, ENSG00000277072, CCDC122, DTX3L, ZNF250, STRN, CIAPIN1, SNORD110, AL499627.1, AC068385.1, TWSG1-DT, BRICD5,
SRRM4, CALM1, SPATS2L, LOC400026, CACNA1A, GNG7, ST7L, OGA, HTR7, APRT, ALDH16A1, P3H4, PHKG2, UNC5A, FKBP4, IL4I1, CYKILR, ENSG00000236017, RPL7L1, LIMA1, ZC3H15, VAC14-AS1, KLRG1, SHISA3, MALT1,
SSR1, SRRM5, ENSG00000256566, RPL23AP82, RNF215, KRT18, ENSG00000254780, SFXN4, CXADR, RILPL2, IFT54, ACTN4, ENSG00000231170, ZSCAN10, TOP2B, ZNF827, SUV39H1, EPHX1, PIGM, ZNF558, GGCT, CCDC85C, SIRPA, JPT2, IRS4,
ZMYM2, ENSG00000250282, SPC25, TRIP10, LINC02026, ENSG00000262879, HDAC1, AC138207.1, SPON2, NAP1L4, ATP10A, BACE2, ENSG00000260565, AP001107.2, ENSG00000253603, ENSG00000260159, PDXP, ZDHHC17, SARDH, ENSG00000278962, NCAPD3, ELF1, IL20RA, BMP6, PNMA8A,
CFAP100, ZNF500, ENSG00000272297, LOC124905119, HEATR6, LRRC37A17P, GAR1-DT, GLB1L3, PCDH10, TADA2B, FEM1A, GPSM2, TANGO2, ELAPOR1, GREM1, SNORA63, GAPDHP51, AL109945.1, E2F1, AC010336.3, FOXP3, NDUFAB1, SUSD3, ADGRL3, PTGR1,
LOC124904553, RSPO3, MIR4641, ENSG00000230104, PLEKHG2, HPCA, LRRC15, SKI, GGCX, AC020907.4, CHAF1A, C12orf75, ENSG00000278948, MIR194-2HG, NDE1, RBM42, AC092119.3, IFT52, MGAT4B, CA5A, TOP6BL, CD22, OTULIN, EHMT1, CDK2AP1,
ZNF516, TMEM150A, TMEM114, PRDX6, LOC124901355, ATF7IP, AC114730.1, CSNK1G2, MVB12B, ENSG00000225638, RAPGEF3, FBXW11, FLJ33534, LITATS1, GTF2IRD1, RPS2P47, FOXP2, HSDL2, NFYB, CASKIN1, NR5A1, AC087239.1, ENSG00000151327, ENSG00000252136, R3HDM4,
UROD, DLGAP4, SBF2, ARHGEF16, PILRA, SLCO5A1, CIMAP2, PIGN, AC005332.1, KCNK13, ENSG00000275559, PHF23, RPP30, ENSG00000267335, TMT1B, MND1, FAM9B, SLC25A22, MAGIX, RPL21P9, HEMK2, NUB1, SNAPC1, AL049612.1, ACADSB,
ENTREP3, ZC3H12A, HUS1, DHCR24, GABPA, ESRP2, AC120024.1, LRRC49, ZCCHC4, CCDC124, GLT8D2, CLN8, ENSG00000254553, ZNF780A, ITPA, LZTR1, NOL8, KIN, ENSG00000265136, BTG4, CTTNBP2, LINS1, AL158211.3, ENSG00000234688, ZBED4,
PXN-AS1, PKP4, ENSG00000233483, SNRPB, NME9, ZFHX3, LYPD6, GLIS1, HSF5, CDCA4, LOC105370047, OTOP3, SIDT1, ATP6V1E2, RPP25, AC133550.3, DAB2IP, GALNT16, CBLN1, PCNX4-DT, EXOC6, ZMYM1, RBM22, HOXD8, TTC39C,
ENSG00000251583, MAP4K3-DT, LSM8, RNF14P3, MIR7974, AJ011931.1, TOGARAM1, SHISA7, GPR17, TMEM203, LINC02482, ILK, SNORD33, USP7-AS1, ZBTB44, ZCWPW1, RNF135, RBM24, PI4K2B, PDK3, APOC3, TSPAN33, ENSG00000248621, MIR584, MIR4326,
KCNT2, APIP, PRM2, PHYH, RASL10A, MARCHF3, AC083841.2, HDIP1, KCNJ14, LIN28B, PRELID3B, SLC39A6, ESPNL, EVA1CP6, INAFM1, PLPBP, LINC01679, TRAPPC2L, C6orf132, INPP1, RPP40, C1orf159, LOC102724511, AC005779.1, BAIAP2L2,
GCAWKR, SLC39A8, TET2, COQ5, KCP, WDR35, NAA30, MIR661, VARS1, GMDS, FYTTD1, TMEM14C, MIGA1, SRL, AL138831.2, RHEX, SNAPC4, CYP4F2, RBM34, JMJD4, WNK4, NELFB, AL355306.2, GTF2IP12, ENSG00000258887,
ZNF311, XRN1, RBPMS, JUNB, C19orf53, NTAN1, XYLT2, ENSG00000279441, TNFAIP1, DDIT4, FKTN, ELOF1, SMTN, AC016876.3, HPD, AC021242.3, SGIP1, ENSG00000272734, INSM2, SLC66A2, LRRK1, PRSS36, DNAL4, URGCP, PRPSAP2,
ENSG00000225914, PPP2R5B, LINC02583, ZNF346, ZACN, NAT9, GPHRA, TBL1Y, AADAT, GSDMD, SUGT1P4-STRA6LP, SPAG4, CEP83-DT, DHTKD1, PPP1R3B, TIMP3, BCAR3, RPL31, ENSG00000263809, CFAP96, AMZ1, CCDC90B, OOEP, LOC105373346, ASS1,
C1orf167, SLC29A2, AC139887.1, KLHL7, SOD1, TOR1AIP1, CAB39L, GATA6, ADAMTS10, DCAF4, FMNL2, SAFB2, LRIG3-DT, ANKRD42, PAX5, UBAP1L, SUMO3, CEP70, AC093249.2, VAPA, ENSG00000258636, ENSG00000253218, MELTF, C2CD3, FRG1,
ABCD3, LINC03051, CDK6, NACC1, FUT8, SEL1L3, BTF3L4, ENSG00000260018, CYCS, NR2F1, ENSG00000279713, BUD13-DT, AC004803.1, FAF2, MPP2, RHPN2, CAPN7, EIF4ENIF1, NOC4L, AC007993.2, MIS12, RBM26-AS1, TUT1, TMEM14B, COQ7,
PLCB2, ENSG00000250622, LOC101927572, SYP, CFAP210, RAD9B, ZDHHC2, TXNDC15, FBF1, FOXJ2, LINC00667, AC090922.1, FLAD1, SEC23IP, LRATD2, BANP, DGKZ, VPS11, HDDC2, COL6A2, KRCC1, ZC3H14, HR, AC008067.1, DKK3,
MORF4L2, LIMK1, TTC28-AS1, KARS1P2, MBNL1, MFSD12, BCL3, FCGRT, TET3, CELF2, SRPRB, RNU6-45P, SYNE4, MIR193BHG, AC135178.4, ARPC4, SNORD65, ENSG00000279536, TRMO, CIDECP1, PSMA3-AS1, ENSG00000259781, COA5, PPDPF, CAPS2,
OLFML3, TMEM260, ZDHHC24, NUDT18, ZNF837, CHEK2, ENSG00000260927, RSPH1-DT, ENSG00000272657, RAB11FIP5, AC134682.1, TIMCC, TPM1, THEM4, RGMB-AS1, ENSG00000261067, SLC25A53, ZNF487, AC124066.1, CAPRIN2, INHBE, PPL, CCL17, AC087164.1, PPP3R1,
ITIH1, LCMT1, FEV, ZNF714, IQSEC3, SLCO4C1, TMEM120B, ENSG00000279243, WDR73, PAXIP1-DT, CEP20, B4GAT1, CPN2, RARRES2P6, NDUFB4P8, ITPR2, AC100778.3, RCN1, DPP10-AS1, CNBD2, MED28, SLC51A, MIR4749, RPS23, MIR6075,
SMG9, ATF5, IKZF3, CYP1A1, ENSG00000219682, UNC79, ZNG1E, ENSG00000255138, POLR2C, COG5, AL121760.1, CCDC3, DNAJC9-AS1, AC064801.1, RN7SL521P, ESAM, PITPNA, ESR2, ACSL1, AL033528.2, DYNLT3, PYGM, MIR616, ADAD2-AS1, ZSCAN16,
CCNI, TNFSF14, FERMT3, FLOT1, ITGB7, RAB15, CLASRP, ENSG00000279063, GLRX2, LIF-AS2, SLC41A3-AS1, HPDL, ENSG00000226200, NR2F2, CLTC, TOB1, AC080188.1, CACTIN-AS1, CRYZL1, COL13A1, RILP, PPIEL, AC108449.3, DNAJC4, GPR157,
SUPT20H, ENSG00000273184, ALOX5, NBAS, RASSF2, ACVR1C, DHFR2, MIF4GD-DT, SEC24B-AS1, ERICH6-AS1, LINC02971, PTTG1IP, RRP8, TRMT10A, ENSG00000268889, NR6A1, C9orf85, CHD1, PON3, ZNF581, ENSG00000272967, TTYH3, DBI, AC090164.2, WFIKKN2,
PLCXD1, C8orf58, SLC9B2, ENSG00000272524, WT1-AS, IGFBP6, PPCS, WASHC2FP, ENSG00000280247, PNO1, FAM86C2P, AC025283.2, SPI1, RASAL2-AS1, RPTOR, ENSG00000269590, LOC100419977, ENSG00000232553, TCF7L2, ENSG00000256966, C1orf53, ENSG00000256861, CAV2, ENSG00000250385, SURF4,
PPP1R9A, TDRD12, OSBPL7, RGS20, RHNO1, MIR1915, RRBP1, CBFA2T2, QKI, PRDM16-DT, SLC30A5, DUS4L, OGFRL1, ACTN1, LAMTOR5-AS1, P2RY11, RAB1B, CYB5R5, THAP12P3, ENSG00000265888, FAM120C, ARHGEF7-AS2, SETD9, XPNPEP3, TCAM1P,
LRP6, AC136475.4, DAO, MARCKS, AC087289.2, ENSG00000251485, FAM151B-DT, TOMM20, FAF1, ADAMTS19, SEPTIN9, ENSG00000279742, FGF11, ZBTB1, ABCC10, CTNNA1-AS1, WDPCP, PDS5B, KRT16, PYURF, ZNF551, ENSG00000260900, MOB1B, COL18A1-AS2, RBBP8,
C6orf141, DNPEP, ZNF512, AMN1-AS1, NFATC1, FALEC, TUBA4B, MIR4726, MYL12-AS1, ITPRIPL1, AC111182.1, MAGT1, ENSG00000253720, CIITA, ENSG00000269547, DTX3, ADGRB2, ENSG00000230658, SNORD25, ABCC6P2, MIOX, MIR138-1, TIA1, AAMDC, SAXO5,
CPNE6, AC084125.1, TUBB4A, DNTTIP1, SERHL, ITGB4, TESK1, ATXN7, EMC6, GMPSP1, ZFAS1, SNX24, RAB28, ZNF219, LHB, AGBL5-AS1, B3GNT5, ZNF579, AL592494.2, ENSG00000230122, ATG2A, ATP1A1, ADCY6, H2AC21, VLDLR-AS1,
PPP1CC, CGGBP1, DCUN1D4, NUDT16L1, CFAP276, ENSG00000203497, AC254629.1, ENSG00000230227, ENSG00000282975, GMCL1, ENSG00000227175, CCDC159, NPEPPS, EXTL3, DPCD, IGFBP7-AS1, ATP5MJ, CNOT6L, ENSG00000188185, HACL2, ENSG00000226445, CHCHD4, NDUFA13, KLHL42, PHC1,
TRPV2, VWCE, TIMM29, MICOS10-DT, ENSG00000253981, CYYR1, ZC3H7B, TUBD1, SNRPD3, ENSG00000227543, ENSG00000261299, DIPK1A, MAN1A2, ENSG00000280717, GPR137B, KLHL22, ALDH1L1-AS2, CTSB, ELOVL7, C1D, THUMPD2, NIP7, FRAS1, FBXO32, CCDC112,
DOK4, SNORD56, DENND3-AS1, UHRF2, RRN3, LOC105371083, ENSG00000260882, ARL15, ENSG00000232380, ZNF782, TMEM126A, UPRT, ZNF692, CCDC40, PREX1, VMP1, HSPBAP1, PANO1, LINC01902, GPR37L1, TMEM169, SMAD4, HMGCS1, ZSCAN29, MT1X,
ENSG00000256514, GBA1LP, MLLT3, LOC101929566, DHRS4L2, CTBP1, ZNF394, SAP130, ENSG00000260101, MIB1, STAG1-DT, AC010542.5, TAP1, CSRP1-AS1, RIOK2, HMGB3, FZD4-DT, LINC00664, BICDL2, UBE2K, TMEM109, APBA1, KDR, AC025259.1, XPO1,
SSUH2, APC2, ENSG00000238045, ENSG00000231304, METTL26, LARP4B-DT, TCP11L2, REXO5, CCKBR, NXPH1, H2BC6, MIR5008, GRIP2, CALR3, ENSG00000279617, ATP6V0E2, FAABTP, KCTD19, ENSG00000259349, SUPT3H, CDC45, ENSG00000258384, PBX1, MTURN, GNL1,
ENSG00000236710, CCR10, ENSG00000260285, PKP2, TOR4A, NUDT21, ZNF292, ENSG00000272677, ZBTB41, SPRED1, ADRA1B, MTARC1, GADD45B, NUP85, NGEF, PIGP, ENSG00000232200, TAPT1, GYG2, AC010198.1, DENND6A, GPR162, AGAP3, ICAM3, HSPB6,
AL132712.1, UVSSA, ENSG00000226390, ZNF286A, GNAT2, FAAP100, PSMC5, NKD2, STX16, ATCAY, TBCD, EPS8L2, FOXP1, ENSG00000249307, SMG1P5, ENSG00000276805, LINC02453, VEGFB, NFE2L2, ENSG00000267592, CRTC1, PODXL, VDR, SLC12A2-DT, SHMT1,
SLC25A52, ENSG00000273004, MMAB, ITPKC, FAAP20, CGNL1, PSMD8, CCDC28A, BMPR1B, CDIN1, ZBED8L, KCNG1, APTR, AP000944.1, ENSG00000206168, SARM1, ZNF8-DT, AL020997.2, RNF168, EIF4H, EEF1G, DNAI7, VWA8, LOC105376944, TNFAIP2,
HTRA3, RP2, ENSG00000255073, DCHS2, DIRC3, ZNF322, ENSG00000267144, ENSG00000276140, MAPK9-DT, EPHA10, TADA3, ZNF91, RNF151, ZNF781, CABCOCO1, DDX23, AL358613.2, LSM1, EP400P1, PIK3AP1, FIS1, CDR2-DT, UBA5, PITPNB, TRPV1,
ENSG00000236269, ADAMTS13, SEMA6C, SLITRK5, MDFIC, LOC124905258, SNX6, POMT1, ARPC3, AC027307.1, CR559946.1, CRIPT, C5orf52, AL157871.6, CNN1, FANCL, RNA5SP155, ASB2, COSMOC, ENSG00000226229, OARD1, CHCHD6, ATN1, TMEM191B, SLC7A1,
ATP5MG, RAPGEF4-AS1, ENSG00000257986, GRIN2D, NAPSB, EPC1-AS1, RPS15A, LOC100130357, ZNF568, ARHGAP5, CWH43, BICRA-AS2, PSMB9, ENSG00000234534, ENSG00000278621, ASH1L, TPPP3, TPBG, PDCD2L, ENSG00000165121, ENSG00000271538, ENSG00000233246, MRPS7, FCHSD1, RBM28,
FXYD1, UBE4A, EFNA4-EFNA3, DCAF6, PRM1, FAM217B, CKMT2, PITPNM1, GNG3, ENSG00000232504, AL356652.1, WASHC4, RACGAP1, ENSG00000249898, ATOX1, ANXA6, MEST, RFFL, LRIG3, DRC8, H2AJ, SRPK2, CRELD2, RNF111, STC2,
HES6, DAZAP1, LRR1, SNRNP70, LINC02352, AC254633.1, CITED1, SFT2D3, ARL2-SNX15, ENSG00000264845, GPR155, CHAF1B, ARHGEF17, TRIB1, CCDC92B, ACE, RBP1, DGKE, UQCC5, UCHL3, AL513304.1, UGGT1, DNAJB5, AC007375.3, FBXO34-AS1,
DLAT, NKAPP1, GSG1L, REPIN1-AS1, NIFK-AS1, SOCS4, SEC13, PRR5, BSDC1, MRPL53, UBE2A, DERL2, TNFRSF13C, RNASEH2A, MRPS16, SREK1, NCAM1-AS2, NCK2, PRAP1, NRBF2, SESTD1, AL034428.1, SLC25A39P2, METTL14, AC108102.1,
CARTPT, QNG1, ENSG00000244879, TENT4A, R3HCC1L, KNTC1, MYEOV, TOMM40L, PRDM12, CELSR3, LMX1B-DT, ENSG00000249240, SLC9A7P1, ARHGEF28, TNNI2, LINC00676, CRABP1, FDXR, NSUN3, DLL3, TMEM190, GATA3, ENSG00000233203, MARK1, KCTD2,
BRD9, SQSTM1, GDPD1, APOLTP, CLN6, KPNA1, ENSG00000239445, THAP1, RPL8, DHDDS, DRAM2, TRAPPC2, TPRN, ARHGAP39, LMNA, ENSG00000215067, GOLGA3, SYBU, VIM-AS1, AL592078.1, SEMA4C, MAP4K4, PSMD7, EFCAB13, SATB1,
AAMP, GABARAPL1, ZNF135, PEX13, AL365436.2, MAPK1, MBIP, TOMM34, AL157371.1, GRHPR, RALGAPA1P1, ERGIC3, COL21A1, SLC22A5, EIF5A, LOC124902940, RAB33B-AS1, LYPLAL1-DT, MYO15A, TMEM35B, SIRAL1, AC009630.3, SAMD13, PRELID3BP5, RAP2C-AS1,
ENSG00000255730, STK10, FRS3, PRKCQ-AS1, TRIM39, AC008760.2, TXNDC9, SIN3A, SECISBP2L, CPTP, MYO5B, TRIP13, AC015909.3, EDN2, PIAS2, APBA3, AL049780.2, BHLHE22-AS1, ZNF764, ACSS2, ENSG00000232065, FAM47E, AC114341.1, ZNF214, ANKS6,
TGIF2, CDR2, AL162171.1, CDC42, ENSG00000231550, ENSG00000168852, ATP6V0D1, CTSL3P, ENSG00000204791, NR1H2, ACP6, DYNC2I1, NXPE3, OLIG1, LZTFL1, NCDN, PPM1M, BABAM2, HSPA4, SIAH1, CBY1, NEK8, JAK2, OBSCN, RIOK1,
ZNF205, GPRC5A, BLTP3B-DT, ARL1, MIR9-1HG, METTL8, TRMT6, MIR6737, CLCN6, PORCN-DT, TRAFD1, PHLDB1, MAP3K8, ZRANB2-DT, STARD7, ENSG00000261514, SKIC8, ZNF616, PLK1, RPS29, ENSG00000232202, AC006538.1, AHCY, PTP4A1, GNA12,
PIGO-AS1, ENSG00000243024, TRMT44, IGSF22, BCRP2, POLR3C, WTAP, WDR55, DHFR, DYNC1LI2, RNU5F-2P, ENSG00000261779, ENSG00000259512, ELANE, TM4SF1-AS1, CCDC88C, TAPT1-AS1, PHYKPL, ENSG00000225365, BEND6, OXSM, UTP4, SLU7, INPP4A, RETREG2,
FANCD2, CNTN4, DCUN1D1, TRIQK, LGR4-AS1, ENSG00000267147, TANK, PSMC4, ANKRD13A, MIR6771, ENSG00000280607, ELAVL3, NEUROD2, CAVIN3, WDR70, WAPL-DT, ENSG00000254610, AC015917.2, PCDHGA6, AC009831.1, ENSG00000219565, UTP20, MCOLN3, ARHGEF26-AS1, RPS16P1,
BFSP1, ATP2B1, IFT122, SMIM24, ENSG00000280032, ENSG00000203706, LRRC34, SERP1, ENSG00000247199, CFAP20, SMIM15P2, SLC16A9, SPRYD4, EMC1, CDK16, RNA5S17, AC245052.1, GPD1, LCOR, MIR551A, AC011498.6, MIR149, NT5DC3, ENSG00000259943, DAPK2,
RABGGTA, VAV2, CT75, SDHAP4, ERLIN2, SCARB2, RARB, WDFY1, ARG2, DMAP1, MON1A, AC121757.1

Factor: TAF15 (TATA-box binding protein associated factor 15)
